Curated Gene Ontology annotations of one organism
Evidence codes: EXP inferred from experiment

isocitrate dehydrogenase (NADP+) activity (molecular function, GO:0004450)
- 13AIDH-M (Isocitrate dehydrogenase [NADP] 2): enables, EXP PMID:34101864
- 13AIDH-D (Isocitrate dehydrogenase [NADP] 1): enables, EXP PMID:34101864

Organism: Psychrobacter sp. 13A
